PKD2 (Homo sapiens): relations recorded in curated interaction databases

PKD2 interacts with ACTN2 (HPRD) [PMID 15843396]; AKT1 (BioGRID) [PMID 24462114]; ALG5 (IntAct/BioGRID) [PMID 26186194, 28514442, 33961781]; ART4 (BioGRID) [PMID 33961781]; ATF2 (BIND) [PMID 15546613]; ATP1A1 (BioGRID) [PMID 11901144]; ATP6V1D (BioGRID) [PMID 33961781]; BCAP31 (IntAct) [PMID 19153608]; BCAS4 (IntAct/BioGRID) [PMID 26186194, 28514442, 33961781]; C15orf32 (BioGRID) [PMID 33961781]; C1D (BioGRID) [PMID 33961781]; C3orf52 (BioGRID) [PMID 33961781]; C5AR1 (BioGRID) [PMID 33961781]; CANX (BioGRID) [PMID 11901144]; CCDC107 (BioGRID) [PMID 33961781]; CD2AP (HPRD) [PMID 10913159]; CD300E (IntAct/BioGRID) [PMID 28514442]; CENPH (BioGRID) [PMID 33961781]; CEP170 (IntAct/BioGRID) [PMID 26186194, 28514442]; CHRND (IntAct/BioGRID) [PMID 28514442, 33961781]; CHUK (BIND) [PMID 15494311]; CLGN (BioGRID) [PMID 33961781]; CNGA3 (IntAct/BioGRID) [PMID 28514442]; CNGA4 (BioGRID) [PMID 33961781]; COG6 (IntAct/BioGRID) [PMID 28514442, 33961781].
PKD2 interacts with COG7 (BioGRID) [PMID 33961781]; CRYL1 (IntAct/BioGRID) [PMID 28514442, 33961781]; CYP2J2 (BioGRID) [PMID 33961781]; CYSRT1 (IntAct/BioGRID) [PMID 32296183]; DACT3 (BioGRID) [PMID 33961781]; DIAPH1 (BIND/IntAct/HPRD) [PMID 15123714, 18388856]; E2F1 (BIND) [PMID 11799067]; E2F4 (BIND) [PMID 10766737, 11799067, 15525513, 15782160]; EP300 (BIND) [PMID 15315758, 15494311]; EXOC3 (IntAct/BioGRID) [PMID 28514442, 33961781]; FAM3D (IntAct/BioGRID) [PMID 26186194, 28514442, 33961781]; FBXO2 (BioGRID) [PMID 33961781]; GCC2 (IntAct/BioGRID) [PMID 27173435]; GLRA2 (IntAct/BioGRID) [PMID 26186194, 28514442]; GOLGA2 (BioGRID) [PMID 11901144]; GRIN3B (BioGRID) [PMID 33961781]; H3-3A (BIND) [PMID 15616580]; H3-3B (BIND) [PMID 15616580]; H3-4 (BIND) [PMID 15494311]; H4C1 (BIND) [PMID 15616580]; H4C11 (BIND) [PMID 15616580]; H4C12 (BIND) [PMID 15616580]; H4C13 (BIND) [PMID 15616580]; H4C14 (BIND) [PMID 15616580]; H4C15 (BIND) [PMID 15616580].
PKD2 interacts with H4C16 (BIND) [PMID 15616580]; H4C2 (BIND) [PMID 15616580]; H4C3 (BIND) [PMID 15616580]; H4C4 (BIND) [PMID 15616580]; H4C5 (BIND) [PMID 15616580]; H4C6 (BIND) [PMID 15616580]; H4C8 (BIND) [PMID 15616580]; H4C9 (BIND) [PMID 15616580]; HAX1 (IntAct/HPRD) [PMID 10760273]; HDAC3 (BIND) [PMID 15494311]; HNRNPL (BioGRID) [PMID 28611215]; HSF2BP (IntAct/BioGRID) [PMID 32296183]; ID2 (IntAct) [PMID 16311606]; IFITM5 (BioGRID) [PMID 33961781]; IKBKB (BIND) [PMID 15494311]; INSYN1 (BioGRID) [PMID 33961781]; IRF3 (BIND) [PMID 15315758, 15502848]; JUN (BIND) [PMID 15546613]; KRT40 (IntAct/BioGRID) [PMID 25416956]; KRTAP10-3 (BioGRID) [PMID 25416956]; KRTAP10-8 (IntAct/BioGRID) [PMID 25416956]; KRTAP6-2 (IntAct/BioGRID) [PMID 32296183]; LHFPL5 (BioGRID) [PMID 33961781]; LMNA (BioGRID) [PMID 24623722]; LSMEM2 (BioGRID) [PMID 33961781].
PKD2 interacts with MAGEA8 (IntAct/BioGRID) [PMID 25416956, 29892012]; MBD1 (BIND) [PMID 14633992]; MBD2 (BIND) [PMID 14633992]; MDFI (IntAct/BioGRID) [PMID 32296183]; MECP2 (BIND) [PMID 14633992]; NCOR2 (BIND) [PMID 15494311]; NFKB1 (BIND) [PMID 15494311]; NTSR1 (BioGRID) [PMID 33961781]; NUMB (BioGRID) [PMID 33961781]; OR10H1 (BioGRID) [PMID 33961781]; OR6T1 (BioGRID) [PMID 33961781]; PACS1 (BIND/HPRD) [PMID 15692563]; PACS2 (BIND/HPRD) [PMID 15692563]; PICK1 (IntAct/BioGRID) [PMID 26186194, 28514442, 33961781]; PIGH (BioGRID) [PMID 33961781]; PKD1 (BIND/IntAct/DIP/BioGRID/HPRD) [PMID 9192675, 10097141, 11901144, 15692563, 19556541, 20168298 and 3 more]; PKD2L2 (IntAct/BioGRID) [PMID 28514442, 33961781]; PLSCR1 (IntAct/BioGRID) [PMID 25416956]; POLR2A (BIND) [PMID 15494311]; PTGIR (IntAct/BioGRID) [PMID 28514442, 33961781]; PTPRG (BioGRID) [PMID 21126580]; RBL2 (BIND) [PMID 10766737, 15525513]; RELA (BIND) [PMID 15315758, 15494311]; RHOC (IntAct) [PMID 15123714]; RNF133 (BioGRID) [PMID 33961781].
PKD2 interacts with RPN2 (BioGRID) [PMID 34079125]; S1PR1 (BioGRID) [PMID 33961781]; SEC62 (BioGRID) [PMID 34079125]; SPCS1 (BioGRID) [PMID 33961781]; SRPRA (IntAct/BioGRID) [PMID 26496610]; TGOLN2 (BioGRID) [PMID 35696571]; TMC4 (BioGRID) [PMID 33961781]; TMEM169 (BioGRID) [PMID 33961781]; TMEM248 (IntAct/BioGRID) [PMID 26496610]; TMPRSS12 (IntAct/BioGRID) [PMID 28514442, 33961781]; TNNI3 (BioGRID/HPRD) [PMID 12525172]; TPM1 (HPRD) [PMID 12527301]; TPTE2 (IntAct/BioGRID) [PMID 28514442, 33961781]; TRPC1 (IntAct/BioGRID/HPRD) [PMID 10097141, 25114176]; VPS35 (IntAct) [PMID 24980502].
PKD2 is in a complex with ARF1 (CORUM) [PMID 26507660]; ARFIP2 (CORUM) [PMID 26507660]; ARL1 (CORUM) [PMID 26507660]; PACS1 (CORUM) [PMID 15692563]; PKD1 (IntAct) [PMID 14681455, 30093605]; PKHD1 (CORUM) [PMID 17008358].